err
Homo sapiens, Harmonizome dataset GeneRIF Biological Term Annotations

Set type: biological term
Association: gene-biological term associations from literature-supported statements describing functions of genes
Measurement: association by literature curation

Genes (11):
- NRIP1 (nuclear receptor interacting protein 1)
- ESRRG (estrogen related receptor gamma)
- BGLAP (bone gamma-carboxyglutamate protein)
- TP53 (tumor protein p53)
- NRF1 (nuclear respiratory factor 1)
- CYP21A2 (cytochrome P450 family 21 subfamily A member 2)
- ESR1 (estrogen receptor 1)
- PPARGC1B (PPARG coactivator 1 beta)
- PPARGC1A (PPARG coactivator 1 alpha)
- ESRRA (estrogen related receptor alpha)
- NOS3 (nitric oxide synthase 3)
